Organism: Rattus norvegicus
Source: Gene Ontology annotations
Aspect: biological process
Evidence codes: IEA electronic annotation; IEP expression pattern; ISO sequence orthology

Genes annotated directly (6):
- Cyp19a1 (cytochrome P450, family 19, subfamily a, polypeptide 1): involved in, IEP PMID:21047944
- Fas (Fas cell surface death receptor): involved in, IEP PMID:16226958
- Myc (MYC proto-oncogene, bHLH transcription factor): involved in, IEP PMID:22644739
- Pik3ca (phosphatidylinositol-4,5-bisphosphate 3-kinase, catalytic subunit alpha): involved in, IEA; ISO
- Plec (plectin): involved in, ISO
- Sncg (synuclein, gamma): involved in, IEP PMID:11933054

GO term: cellular response to hydrostatic pressure
Any process that results in a change in state or activity of a cell (in terms of movement, secretion, enzyme production, gene expression, etc.) as a result of a hydrostatic pressure stimulus. Hydrostatic pressure is the force acting on an object in a system where the fluid is at rest (as opposed to moving). The weight of the fluid above the object creates pressure on it.
Identifier: GO:0071464
Synonyms: cellular response to static fluid pressure
Parent terms: is a response to hydrostatic pressure; is a cellular response to chemical stress; is a cellular response to water stimulus
